# XPA (XPA, DNA damage recognition and repair factor)

Organism: Homo sapiens
Source: ChEA3 tissue library, lung
Content: genes co-expressed with the factor in samples of this tissue

Co-expressed genes (300):
LSM6, DNAJC19, NDUFB7, METTL5, RPP21, C11orf98, RPP40, POLR1F, SELENOH, C18ORF21, RPA3, NDUFB9, MRPS18C, NCBP2AS2, GTF3A, MRPS24, COXFA4, UQCR11, NDUFB6, SURF2, EXOSC8, TIMM8A, TMEM126A, MPHOSPH6, ZNRD2,
NDUFB3, DGUOK, POLR2K, AK6, OCIAD2, NOL7, MRPL36, SDHAF3, NXT1, UQCRQ, PEX3, MRPL39, RPL36AL, THYN1, NGDN, MRPL50, NDUFA11, UQCC3, CHCHD7, SNRPC, PTS, DPY30, LSM2, MRPL22, RPL7P6,
UQCC4, MRPL54, ATP5MC1, NDUFAB1, MRPS31, CCDC167, ISCA2, COA3, PSMA2, GRPEL1, TFPT, BUD31, SLIRP, UNC50, LSM5, EEF1E1, MRPS9, PYURF, GEMIN7, RP11-646D13.1, NDUFA13, FAM174C, NDUFA12, PSMA1, COMMD8,
PSMB1, ZNF706, MRPL13, TOMM5, PSMA7, MRPL21, MRPL27, ANAPC10, HIKESHI, NAA20, NDUFB8, SFT2D1, ALG5, BEX5, PSMB9, ABT1, ORC5, NDUFC1, RP11-270C12.3, SSBP1, QDPR, RPL26L1, EIF3M, MRPS14, NR2C2AP,
LAGE3, MRPL32, PSMA3, MRPL1, MKKS, METTL23, MTHFS, NUDT1, ANKRD49, BEX2, SEM1, MRPL58, ADIRF, NDUFB10, PBDC1, COX16, MGMT, TRMT112, C19orf53, NUBP1, TIMM10, PSPHP1, RP11-391L3.5, FDX2, NOSIP,
TMEM208, COX5B, SAAL1, WDR83OS, DUSP23, ARL4A, SRP14, CYCS, TMEM205, NEDD8, MRPL15, FBXO4, NDUFC2, SIVA1, ATP5PO, H3-3B, RPL7P32, HINT2, ASF1A, FAU, YAE1, PDCD5, NOP16, MICOS13, PPIAP21,
MRPL11, PSMB3, BUD23, RP11-208G20.2, TIMM13, SUMO1, MRPL34, LSM7, POLR2G, PSME2, NME1, COX6C, VPS29, ROMO1, C1GALT1C1, PET100, LAMTOR5, SBDSP1, TEX30, EXOSC4, MRPL57, SNRPD2, TRAPPC2B, SNRPB2, ATRAID,
RPP38, STYXL1, TBCC, PDE6D, NDUFA1, NT5DC4, EIF6, GGCT, TOMM6, MED10, SNRPG, TMEM147, PSMA5, POMP, TEFM, STRA13, CALM2, CFAP298, IFT43, UQCRFS1, PAK1IP1, PFDN1, HAUS7, LSM8, POLR1H,
SPCS2, BOLA3, TRAPPC4, MRPS12, TMEM242, LENG1, MTERF3, ZNF593, LCMT1, ANAPC11, RBMX2, RNF113A, PET117, SNRNP25, UCHL3, H2AZ1, UQCC6, CH17-13I23.3, MRPS26, NDUFS3, ABRACL, CIAO2A, CD58, KGD4, EXOSC9,
RP13-444K19.1, RP11-624L12.1, RP11-240B13.2, PAM16, TMEM216, TP53RK, C11orf58, CCDC126, STEAP1B, TAF11, CAPZA2, TIMMDC1, SLC67A1-AS, TAF9, DNAAF2, MRPL16, EXOSC1, ZSCAN16, NDUFB4, STAG3L4, CDK2AP2, TMA16, LAMTOR2, PSMC6, PLGRKT,
AIMP2, POP4, TRAPPC6A, ALKBH3, RPL7P47, NUP62CL, EMC6, UQCC2, GLRX2, TCEAL1, CCDC12, DEMA1, COMMD3, PSMG1, EXOSC5, SNRNP27, TMEM230, UBL5, SRPRB, ALG6, NDUFA8, VTA1, COA5, SDHD, CCDC59,
NHP2, TMEM128, MT-CYB, PDCD6, MRPL18, EXOSC7, TRIAP1, MRPL55, SAP18, TMEM18, MRPL2, PSMB6, PRSS3, XRCC4, RP11-355O1.7, TMEM218, MYDGF, TXNDC9, SAP30BP, POLE4, COIL, PSMD10, ELAC1, DNPH1, F12
